# hereditary spastic paraplegia 31

Organism: Danio rerio
Source: Alliance of Genome Resources disease annotations
Evidence codes: IEA electronic annotation

A hereditary spastic paraplegia that has material basis in mutation in the REEP1 gene on chromosome 2p11.

Associated genes (6):
- reep5 (receptor accessory protein 5): implicated via orthology, IEA based on YOP1 (Sce)
- reep3b (receptor accessory protein 3b): implicated via orthology, IEA based on ReepA (Dme)
- reep2 (receptor accessory protein 2): implicated via orthology, IEA based on ReepA (Dme)
- reep3a (receptor accessory protein 3a): implicated via orthology, IEA based on ReepA (Dme)
- reep6 (receptor accessory protein 6): implicated via orthology, IEA based on YOP1 (Sce)
- reep1 (receptor accessory protein 1): implicated via orthology, IEA based on REEP1 (Hsa), Reep1 (Mmu), ReepA (Dme)

Identifier: DOID:0110782
Synonyms: autosomal dominant spastic paraplegia 31; autosomal dominant spastic paraplegia type 31; SPG31
Parent terms: is a autosomal dominant disease; is a hereditary spastic paraplegia
